Organism: Homo sapiens
Source: Gene Ontology annotations
Aspect: molecular function
Evidence codes: IDA direct assay; IEA electronic annotation; NAS non-traceable author statement; TAS traceable author statement

Genes annotated directly (3):
- DNMT1 (DNA methyltransferase 1): enables, IDA PMID:18754681; IEA
- DNMT3B (DNA methyltransferase 3 beta): enables, NAS PMID:10325416; NAS PMID:10555141; NAS PMID:11102980; IEA
- MGMT (O-6-methylguanine-DNA methyltransferase): enables, TAS PMID:2405387

Further genes annotated to more specific terms (3):
- DNMT3A (DNA methyltransferase 3 alpha)
- HEMK2 (HemK methyltransferase 2, ETF1 glutamine and histone H4 lysine)
- METTL4 (methyltransferase 4, N6-adenosine)

GO term: DNA-methyltransferase activity
Catalysis of the transfer of a methyl group to a DNA molecule.
Identifier: GO:0009008
Synonyms: deoxyribonucleate methylase activity; deoxyribonucleate methyltransferase activity; deoxyribonucleic acid methylase activity; deoxyribonucleic acid methyltransferase activity; DNA methyltransferase activity; DNA transmethylase activity
Parent terms: is a methyltransferase activity; is a catalytic activity, acting on DNA
Child terms with annotated genes: DNA (cytosine-5-)-methyltransferase activity (3); site-specific DNA-methyltransferase (adenine-specific) activity (2)
